# GOBP_BIOLOGICAL_PROCESS_INVOLVED_IN_INTRASPECIES_INTERACTION_BETWEEN_ORGANISMS

Organism: Homo sapiens
Source: MSigDB 2026.2.Hs, GO biological process

biological process involved in intraspecies interaction between organisms

Members (43):
ATXN1, ATXN1L, AVP, AVPR1A, BPIFA1, CHRNB2, CIC, CNTNAP2, CRH, CX3CR1, DLG4, DRD3, DRD4, EIF4EBP2, EN1, GRID1, GRP, GRPR, KCNQ1, LTF, MAPK8IP2, MKKS, MUC5B, NLGN2, NLGN3,
NLGN4X, NLGN4Y, NPAS4, NRXN1, NRXN2, NRXN3, OXT, OXTR, PTCHD1, PTEN, RPTOR, SEPTIN5, SHANK1, SHANK2, SHANK3, TBX1, TREM2, UCN

Exact source: GO:0051703
